# TG(20:2n6/22:5(4Z,7Z,10Z,13Z,16Z)/22:5(7Z,10Z,13Z,16Z,19Z))

Organism: Homo sapiens
Source: Harmonizome dataset HMDB Metabolites of Enzymes
Set type: metabolite
Association: protein-metabolite associations by manual literature curation
Measurement: association by literature curation

Genes (34):
APOA1 APOA4 APOA5 APOB APOC3 APOE CD36 CEL CES1 CETP CPT1A CPT1B CPT2 DGAT1 DGAT2 LIPA LIPC LIPE LIPF LIPG LPL MGLL MOGAT1 MOGAT2 MOGAT3
MTTP P4HB PLB1 PNLIP PNLIPRP1 PNLIPRP2 PNPLA3 PNPLA4 SLC27A1

Link: http://www.hmdb.ca/metabolites/HMDB53560
